negative regulation of DNA binding
Homo sapiens, Harmonizome dataset GO Biological Process Annotations 2025

Any process that stops or reduces the frequency, rate or extent of DNA binding. DNA binding is any process in which a gene product interacts selectively with DNA (deoxyribonucleic acid). (Gene Ontology, GO_0043392)

Link: http://amigo.geneontology.org/amigo/term/GO:0043392
Set type: biological process
Association: gene-biological process associations from curated gene annotations
Measurement: association by literature curation

Genes (25):
- CPNE1 (copine 1)
- E2F1 (E2F transcription factor 1)
- GATA1 (GATA binding protein 1)
- GZMA (granzyme A)
- HABP4 (hyaluronan binding protein 4)
- HEY2 (hes related family bHLH transcription factor with YRPW motif 2)
- HMGA2 (high mobility group AT-hook 2)
- IFI16 (interferon gamma inducible protein 16)
- ILRUN (inflammation and lipid regulator with UBA-like and NBR1-like domains)
- JUN (Jun proto-oncogene, AP-1 transcription factor subunit)
- KDM1A (lysine demethylase 1A)
- LEF1 (lymphoid enhancer binding factor 1)
- MAD2L2 (mitotic arrest deficient 2 like 2)
- MDFI (MyoD family inhibitor)
- NFIB (nuclear factor I B)
- RSF1 (remodeling and spacing factor 1)
- SMOX (spermine oxidase)
- SOX11 (SRY-box transcription factor 11)
- SP100 (SP100 nuclear body protein)
- SUMO1 (small ubiquitin like modifier 1)
- SUMO2 (small ubiquitin like modifier 2)
- SUMO4 (small ubiquitin like modifier 4)
- TFAP4 (transcription factor AP-4)
- TNKS (tankyrase)
- ZNF675 (zinc finger protein 675)
